autosomal recessive cutis laxa type IIIB
Rattus norvegicus, Alliance of Genome Resources disease annotations

An autosomal recessive cutis laxa type III that has material basis in homozygous or compound heterozygous mutation in the PYCR1 gene on chromosome 17q25.

Identifier: DOID:0070138
Synonyms: ARCL3B; De Barsy syndrome B
Parent terms: is a autosomal recessive cutis laxa type III
Evidence codes: IEA electronic annotation

Associated genes (1):
- Pycr1 (pyrroline-5-carboxylate reductase 1): implicated via orthology, IEA based on PYCR1 (Hsa)
